Organism: Homo sapiens
Source: DGIdb

Targets (4):
- CDK4 (cyclin dependent kinase 4): inhibitor; GuideToPharmacology
- YES1 (YES proto-oncogene 1, Src family tyrosine kinase): DTC
- CDK2 (cyclin dependent kinase 2): inhibitor; GuideToPharmacology
- CDK5 (cyclin dependent kinase 5): inhibitor; GuideToPharmacology

Compound: PURVALANOL B
